mir133b
Homo sapiens, Harmonizome dataset GeneRIF Biological Term Annotations

Set type: biological term
Association: gene-biological term associations from literature-supported statements describing functions of genes
Measurement: association by literature curation

Genes (14):
BCL2L2 CXCR4 EGFR FSCN1 IL17A MCL1 MIR1-1 MIR133A1 MIR133B MIR145 MIR185 MIR206 PKM TP63
